adult fruitless dMS9 neuron
Drosophila melanogaster, Alliance of Genome Resources curated wild-type expression

Adult ascending fruitless neuron with its soma in the mesothoracic neuromere and an axonal projection to the subesophageal zone (Lillvis et al., 2024). In the male, it plays a role in pulse and sine song (Lillvis et al., 2024). There is one of these cells per hemisphere (Lillvis et al., 2024). It is cholinergic (Lillvis et al., 2024).

Identifier: FBbt:00053044
Synonyms: AN19B007; fru-dMS9
Parent terms: is a mesothoracic neuron; is a fruitless expressing neuron; is a adult ascending neuron; is a adult cholinergic neuron; is a adult VNC neuron

Genes expressed here (1):
- fru (fruitless): (adult stage, in situ reporter) PMID:38295797
